LRRC56 (Homo sapiens): relations recorded in curated interaction databases

LRRC56 interacts with CASP6 (IntAct) [PMID 32814053]; CYCS (IntAct) [PMID 32814053]; EEF1A2 (IntAct/BioGRID) [PMID 28514442, 33961781]; HIP1 (IntAct) [PMID 32814053]; HMOX2 (IntAct) [PMID 32814053]; HNRNPH1 (BioGRID) [PMID 26760575]; HSF2BP (IntAct/BioGRID) [PMID 32296183]; HSPA8 (IntAct/BioGRID) [PMID 28514442, 33961781]; LAMP2 (IntAct) [PMID 32814053]; MAPK9 (IntAct/BioGRID) [PMID 28514442, 33961781]; METAP1D (IntAct/BioGRID) [PMID 28514442, 33961781]; POMP (BioGRID) [PMID 33961781]; PPP2CA (IntAct/BioGRID) [PMID 28514442, 33961781]; RAN (IntAct) [PMID 32814053]; RANGRF (IntAct/BioGRID) [PMID 28514442, 33961781]; TOP3B (BioGRID) [PMID 35748872]; TRIM55 (IntAct/BioGRID) [PMID 31391242]; TRIM63 (IntAct/BioGRID) [PMID 31391242].